Organism: Mus musculus
Source: Alliance of Genome Resources curated wild-type expression
Aspect: anatomical structure

Genes expressed here (10):
- Bmpr1a (bone morphogenetic protein receptor, type 1A): (TS21, immunohistochemistry) PMID:25300579
- Sox9 (SRY (sex determining region Y)-box 9): (TS21, RNA in situ) PMID:22546693
- Lhx9 (LIM homeobox protein 9): (TS19, RNA in situ) PMID:18577233
- Smad5 (SMAD family member 5): (TS21, immunohistochemistry) PMID:25300579
- Smad1 (SMAD family member 1): (TS21, immunohistochemistry) PMID:25300579
- Pecam1 (platelet/endothelial cell adhesion molecule 1): (TS20, immunohistochemistry) PMID:24016759
- Smad9 (SMAD family member 9): (TS21, immunohistochemistry) PMID:25300579
- Bmp4 (bone morphogenetic protein 4): (TS21, RNA in situ) PMID:25300579
- Dchs1 (dachsous cadherin related 1): (TS21, knock-in reporter) PMID:40497950
- Flna (filamin, alpha): (TS19, immunohistochemistry) PMID:20549728; (TS21, immunohistochemistry) PMID:20549728; 1 more

Structure: atrioventricular sulcus
Identifier: EMAPA:38053
Parent terms: part of heart
